GO term: negative regulation of cortisol secretion
Species: Rattus norvegicus
Database: Gene Ontology annotations
Description: Any process that stops, prevents, or reduces the frequency, rate or extent of the regulated release of cortisol from a cell.
Identifier: GO:0051463
Synonyms: down regulation of cortisol secretion; down-regulation of cortisol secretion; downregulation of cortisol secretion
Parent terms: is a regulation of cortisol secretion; is a negative regulation of glucocorticoid secretion
Regulates: negatively regulates cortisol secretion
Aspect: biological process
Evidence codes: ISO sequence orthology

Genes annotated directly (1):
- Ptpn11 (protein tyrosine phosphatase, non-receptor type 11): acts upstream of or within, ISO
